Organism: Danio rerio
Source: FishEnrichr library GO Biological Process GeneRIF
Set type: genes linked to the term through PubMed papers that mention both

Genes (10):
blvra, blvrb, cat, foxo3a, hdac6, hmox1a, nfe2l2a, prdx1, sod1, vhl

Set: regulation of cellular response to oxidative stress (GO:1900407)
